GO term: metalloaminopeptidase activity
Species: Arabidopsis thaliana
Database: Gene Ontology annotations
Description: Catalysis of the hydrolysis of a single N-terminal amino acid residue from a polypeptide chain by a mechanism in which water acts as a nucleophile, one or two metal ions hold the water molecule in place, and charged amino acid side chains are ligands for the metal ions.
Identifier: GO:0070006
Parent terms: is a aminopeptidase activity; is a metalloexopeptidase activity
Aspect: molecular function
Evidence codes: IBA biological aspect of ancestor; IDA direct assay; IEA electronic annotation

Genes annotated directly (3):
- AT5G60160 (Zn-dependent exopeptidases superfamily protein): enables, IDA PMID:29023459; IBA
- AT5G04710 (Zn-dependent exopeptidases superfamily protein): enables, IDA PMID:29023459; IBA
- APM1 (aminopeptidase M1): enables, IBA

Genes annotated directly: enables, IEA (9):
AT4G30910, MAP2A, LAP2, AT4G29490, MAP2B, AT3G05350, LAP1, APP1, AT1G09300

Genes annotated directly: enables, IEA; IBA (4):
MAP1B, MAP1D, MAP1C, MAP1A
